# regulation of neuromuscular junction development

Organism: Danio rerio
Source: Gene Ontology annotations
Aspect: biological process
Evidence codes: IMP mutant phenotype

Any process that modulates the frequency, rate or extent of neuromuscular junction development.

Genes annotated directly (3):
- gan (gigaxonin): acts upstream of or within, IMP PMID:31503551
- smn1 (survival of motor neuron 1, telomeric): acts upstream of or within, IMP PMID:28132687
- tecpr2 (tectonin beta-propeller repeat containing 2): acts upstream of or within, IMP PMID:41298403

Further genes annotated to more specific terms (4):
lin7a, mycbp2, pdzd11, tncb

Identifier: GO:1904396
Synonyms: regulation of neuromuscular junction organization
Parent terms: is a regulation of synapse organization
Regulates: regulates neuromuscular junction development
Child terms with annotated genes: regulation of synaptic assembly at neuromuscular junction (4); positive regulation of neuromuscular junction development (1)
